Organism: Mus musculus
Source: Enrichr library MGI Mammalian Phenotype 2017
Set type: genes associated with a phenotype

Genes (44):
Arsb, Csgalnact1, Ccn2, Tacc3, Mmp14, Cacna1s, Hspg2, Ednrb, Ccp110, Bmp5, Cav1, Nkx3-2, Flvcr1, Nppc, Foxc1, Gdf5, Runx2, Ror2, Igf2bp1, Shh, Lamc2, Tnfsf11, Chst11, CTSV, Atp7a,
Comp, Fbn1, Galns, Smad3, Sik3, Prrx1, Fosl2, Errfi1, Col10a1, Foxc2, Ext2, Fgfr3, Otx1, Ank, Nid2, Bmper, Fgfr2, Rb1, Col2a1

Gene set: MP:0000163 abnormal cartilage morphology
